GO term: pyrophosphatase activity
Species: Canis lupus familiaris
Database: Gene Ontology annotations
Description: Catalysis of the hydrolysis of a pyrophosphate bond (diphosphate bond) between two phosphate groups.
Identifier: GO:0016462
Parent terms: is a hydrolase activity, acting on acid anhydrides, in phosphorus-containing anhydrides
Child terms with annotated genes: endopolyphosphatase activity (3); diacylglycerol diphosphate phosphatase activity (3); acylphosphatase activity (3); apyrase activity (4); exopolyphosphatase activity (1); inorganic diphosphate phosphatase activity (5); dinucleotide phosphatase activity (7); diphosphoinositol-polyphosphate diphosphatase activity (3); UDP-sugar diphosphatase activity (1); bis(5'-nucleosyl)-tetraphosphatase activity (2); coenzyme A diphosphatase activity (5); nucleoside diphosphate phosphatase activity (16); ribonucleoside triphosphate phosphatase activity (625); DNA 5'-adenosine monophosphate hydrolase activity (1); mRNA 5'-diphosphatase activity (1); bis(5'-adenosyl)-hexaphosphatase activity (3); bis(5'-adenosyl)-pentaphosphatase activity (3); nucleoside triphosphate diphosphatase activity (12); adenosine-tetraphosphatase activity (1); ADP-ribose diphosphatase activity (6); bis(5'-adenosyl)-triphosphatase activity (2); CDP-glycerol diphosphatase activity (1); thiamine triphosphate phosphatase activity (1); inorganic triphosphate phosphatase activity (1); GDP-mannose hydrolase activity (1); isoprenoid diphosphate phosphatase activity (4); DNA-3'-diphospho-5'-guanosine diphosphatase activity (1); mRNA 5'-triphosphate monophosphatase activity (1); 5'-(N(7)-methyl 5'-triphosphoguanosine)-[mRNA] diphosphatase activity (2); 5'-(N(7)-methylguanosine 5'-triphospho)-[mRNA] hydrolase activity (6)
Aspect: molecular function
Further genes annotated only to more specific terms: 678
Evidence codes: IEA electronic annotation

Genes annotated directly: enables, IEA (12):
- ALPL (alkaline phosphatase, biomineralization associated)
- ENPP3 (ectonucleotide pyrophosphatase/phosphodiesterase 3)
- ENTPD1 (ectonucleoside triphosphate diphosphohydrolase 1)
- ENTPD2 (ectonucleoside triphosphate diphosphohydrolase 2)
- ENTPD3 (ectonucleoside triphosphate diphosphohydrolase 3)
- ENTPD8 (ectonucleoside triphosphate diphosphohydrolase 8)
- LOC119879134 (diphosphoinositol polyphosphate phosphohydrolase 3-beta)
- NUDT12 (nudix hydrolase 12)
- NUDT3 (nudix hydrolase 3)
- NUDT4 (nudix hydrolase 4)
- PRUNE1 (prune exopolyphosphatase 1)
- PRUNE2 (prune homolog 2 with BCH domain)
